Gene list: PMC3470785-NIHMS377161-supplement-14.pdf-287-ZNF43 ZNF43
Species: Homo sapiens
Database: Enrichr library Rummagene transcription factors
Study: PMC3470785
Set type: gene sets mined from supplementary tables of open-access papers
Resource: https://rummagene.com/

Genes (20):
- CCPG1 (cell cycle progression 1)
- WDR13 (WD repeat domain 13)
- FGFR1 (fibroblast growth factor receptor 1)
- LDAH (lipid droplet associated hydrolase)
- DESI2 (desumoylating isopeptidase 2)
- RUSF1 (RUS family member 1)
- DBNDD1 (dysbindin domain containing 1)
- ADAMTS1 (ADAM metallopeptidase with thrombospondin type 1 motif 1)
- NAALAD2 (N-acetylated alpha-linked acidic dipeptidase 2)
- LRRC59 (leucine rich repeat containing 59)
- CASP8AP2 (caspase 8 associated protein 2)
- TLE6 (TLE family member 6, subcortical maternal complex member)
- TBC1D2 (TBC1 domain family member 2)
- CYLD (CYLD lysine 63 deubiquitinase)
- HOMER3 (homer scaffold protein 3)
- CERS2 (ceramide synthase 2)
- ACTR10 (actin related protein 10)
- EHD1 (EH domain containing 1)
- ACTR5 (actin related protein 5)
- GSAP (gamma-secretase activating protein)
